Gene set: filamentary keratitis
Species: Homo sapiens
Database: Harmonizome dataset DISEASES Text-mining Gene-Disease Association Evidence Scores
Set type: disease
Association: gene-disease associations from automated text-mining of biomedical literature
Measurement: association by text-mining

Genes (8):
TGM1, MUC4, FLG, IL17A, MUC1, ELANE, FTL, FTH1
